Organism: Mus musculus
Source: DIANA-TarBase v9

Targets supported by HITS-CLIP (3):
Bach2 Brd4 Tox

microRNA: mmu-miR-6986-5p
